Organism: Mus musculus
Source: miEAA, NPInter mature

microRNAs (3):
- mmu-miR-7239-3p
- mmu-miR-760-3p
- mmu-miR-6240

microRNA set: Abcc3
